gga-miR-1709
Gallus gallus, miRDB v6.0

Method: targets predicted by MirTarget, scored from 50 to 100; a score above 80 is most likely real

Predicted targets, score 80 to 90 (77):
A4GALT ADAMTS6 ADRA1D ALG12 ARF4 ARFIP1 ARL6IP5 ARPC1A ATL2 BPNT1 C17orf58 CAV2 CELF6 CES6C CLCN1 CNOT8 DCTN5 DIABLO DOK7 EFHD1 EPC1 FGFR2 G3BP2 GALC GFRA2
HLF IL13RA2 ING4 IP6K2 KLHL2 LETM1 LHX9 LOC421935 LOC776018 MED24 METTL11B MGST1 MIPOL1 MLF1 MMD MON2 MPV17L2 MYLK NAALADL2 NAP1L4 NCOA7 PACSIN2 PDE7A PLPPR4 PPM1G
PRKACB PTBP1 RAB10L RAPGEF2 RBM33 RCAN1 SALL3 SGIP1 SH3BGRL SLC25A25 SLC35A5 SLC38A2 SLC4A5 SPRED1 SRI SYT4 TMEM243 TRAF5 TRPS1 TTC39A TWF1 TWF2 UBXN10 XKR6 ZC4H2
ZMYND11 ZNF236

Predicted targets, score 90 to 100 (64):
- ACTA2 (actin, alpha 2, smooth muscle, aorta)
- ACTB (actin, beta)
- ADGRA3 (adhesion G protein-coupled receptor A3)
- ADRB2 (adrenoceptor beta 2)
- ANP32E (acidic nuclear phosphoprotein 32 family member E)
- ATP6AP2 (ATPase H+ transporting accessory protein 2)
- ATP6V1H (ATPase H+ transporting V1 subunit H)
- BBS5 (Bardet-Biedl syndrome 5)
- BEND7 (BEN domain containing 7)
- BTAF1 (B-TFIID TATA-box binding protein associated factor 1)
- CLTC (clathrin heavy chain)
- CXXC5 (CXXC finger protein 5)
- DIP2A (disco interacting protein 2 homolog A)
- DLG1 (discs large MAGUK scaffold protein 1)
- ELF1 (E74 like ETS transcription factor 1)
- FAN1 (FANCD2/FANCI-associated nuclease 1)
- FBLN5 (fibulin 5)
- FNIP2 (folliculin interacting protein 2)
- FOXP1 (forkhead box P1)
- GLCCI1 (glucocorticoid induced 1)
- GNPDA2 (glucosamine-6-phosphate deaminase 2)
- GUK1 (guanylate kinase 1)
- H3-3B (H3.3 variant histone B)
- HDAC4 (histone deacetylase 4)
- HTR2B (5-hydroxytryptamine receptor 2B)
- IPP (intracisternal A particle-promoted polypeptide)
- JOSD1 (Josephin domain containing 1)
- KANK1 (KN motif and ankyrin repeat domains 1)
- KAT6A (lysine acetyltransferase 6A)
- KAT6B (lysine acetyltransferase 6B)
- KCNQ3 (potassium voltage-gated channel subfamily Q member 3)
- KDELR2 (KDEL endoplasmic reticulum protein retention receptor 2)
- KLF4 (Kruppel like factor 4)
- MCTP1 (multiple C2 and transmembrane domain containing 1)
- MXD4 (MAX dimerization protein 4)
- NCOR2 (nuclear receptor corepressor 2)
- NEDD9 (neural precursor cell expressed, developmentally down-regulated 9)
- NFATC3 (nuclear factor of activated T-cells 3)
- ONECUT2 (one cut homeobox 2)
- PAFAH1B2 (platelet activating factor acetylhydrolase 1b catalytic subunit 2)
- PDIK1L (PDLIM1 interacting kinase 1 like)
- PFKFB4 (6-phosphofructo-2-kinase/fructose-2,6-biphosphatase 4)
- PIK3C2A (phosphatidylinositol-4-phosphate 3-kinase catalytic subunit type 2 alpha)
- PTBP2 (polypyrimidine tract binding protein 2)
- PTPRG (protein tyrosine phosphatase, receptor type G)
- RGL1 (ral guanine nucleotide dissociation stimulator like 1)
- RSPH14 (radial spoke head 14 homolog)
- RUMY1 (regulator of UNG2 and MKLN1 interacting yippee protein 1)
- SAMD8 (sterile alpha motif domain containing 8)
- SLC19A3 (solute carrier family 19 member 3)
- SLC25A5 (solute carrier family 25 member 5)
- SLC39A9 (solute carrier family 39 member 9)
- STAG2 (stromal antigen 2)
- SUZ12 (SUZ12 polycomb repressive complex 2 subunit)
- TGIF1 (TGFB induced factor homeobox 1)
- THRB (thyroid hormone receptor beta)
- TMCC1 (transmembrane and coiled-coil domain family 1)
- UBB (ubiquitin B)
- UPF1 (UPF1, RNA helicase and ATPase)
- WAC (WW domain containing adaptor with coiled-coil)
- WDR48 (WD repeat domain 48)
- WHSC1 (Wolf-Hirschhorn syndrome candidate 1)
- XPO6 (exportin 6)
- ZNF326 (zinc finger protein 326)

Transcript models since retired from RefSeq, score 80 or more (87):
- XM_003643964
- XM_004935191
- XM_004935194
- XM_004940450
- XM_004947062
- XM_004947063
- XM_004947064
- XM_004947065
- XM_004947066
- XM_004947068
- XM_004949389
- XM_004949394
- XM_015275194
- XM_015275621
- XM_015275834
- XM_015276224
- XM_015278687
- XM_015278728
- XM_015278775
- XM_015278844
- XM_015278895
- XM_015279600
- XM_015280065
- XM_015280066
- XM_015281080
- XM_015281323
- XM_015281325
- XM_015281326
- XM_015282080
- XM_015282415
- XM_015282610
- XM_015283042
- XM_015283465
- XM_015283569
- XM_015283570
- XM_015283571
- XM_015283741
- XM_015283742
- XM_015286512
- XM_015286513
- XM_015286592
- XM_015286808
- XM_015286809
- XM_015288296
- XM_015288302
- XM_015288303
- XM_015288391
- XM_015288542
- XM_015288544
- XM_015288545
- XM_015289087
- XM_015289088
- XM_015289089
- XM_015289090
- XM_015289091
- XM_015289096
- XM_015289227
- XM_015290446
- XM_015291102
- XM_015291103
- XM_015291104
- XM_015291105
- XM_015291107
- XM_015291110
- XM_015291111
- XM_015291112
- XM_015292214
- XM_015292455
- XM_015292589
- XM_015292590
- XM_015292936
- XM_015293116
- XM_015293118
- XM_015293121
- XM_015294701
- XM_015294823
- XM_015296702
- XM_015296703
- XM_015296705
- XM_015296708
- XM_015296712
- XM_015296714
- XM_015297461
- XM_015297810
- XM_015302302
- XM_417890
- XM_421038
